alpha 1-Antitrypsin Deficiency
Homo sapiens, Harmonizome dataset HuGE Navigator Gene-Phenotype Associations

A plasma protein metabolism disease that has_material_basis_in defective production of the protease inhibitor alpha 1-antitrypsin (A1AT), leading to decreased A1AT activity in the blood and lungs, and deposition of excessive abnormal A1AT protein in liver cells. (Human Disease Ontology, DOID_13372)

Set type: phenotype
Association: gene-phenotype associations by automated GWAS curation
Measurement: genetic association by text-mining

Genes (25):
CFTR CHRNA3 CRP EPHX1 GSTP1 HFE HYKK IL10 IREB2 MAN1B1 MMP1 MMP12 MMP3 NOS1 NOS3 SERPINA1 SERPINA2 SERPINA3 SERPINA5 SERPINA6 SERPINE1 SERPINE2 SFTPB TGFB1 TNF
